Organism: Mus musculus
Source: Gene Ontology annotations
Aspect: cellular component
Evidence codes: IDA direct assay; IEA electronic annotation; ISO sequence orthology

Genes annotated directly (4):
- Apaf1 (apoptotic peptidase activating factor 1): part of, IEA; ISO
- Casp9 (caspase 9): part of, IEA; ISO
- Cycs (cytochrome c, somatic): part of, ISO
- Uaca (uveal autoantigen with coiled-coil domains and ankyrin repeats): part of, IDA (part of fibroblast) PMID:15271982

GO term: apoptosome
A multisubunit protein complex involved in the signaling phase of the apoptotic process. In mammals it is typically composed of seven Apaf-1 subunits bound to cytochrome c and caspase-9. A similar complex to promote apoptosis is formed from homologous gene products in other eukaryotic organisms.
Identifier: GO:0043293
Parent terms: is a protein-containing complex; part of cytosol
